Organism: Homo sapiens
Source: CellMarker 2.0
Tissue: Blood
Condition: normal

Marker genes (1):
- KRT7 (keratin 7): reported as CK7; review (PMID 33296648)

Cell type: Cholangiocyte, Blood
Cell Ontology: CL:1000488
Papers: Large-scale Generation of Functional and Transplantable Hepatocytes and Cholangiocytes from Human Endoderm Stem Cell. Cell reports 2020 (PMID 33296648)
